DDAH2 (Homo sapiens): relations recorded in curated interaction databases

DDAH2 interacts with ACTN3 (IntAct/BioGRID) [PMID 32296183]; ANXA7 (IntAct/BioGRID) [PMID 21900206]; ATP1B1 (IntAct/BioGRID) [PMID 21900206]; BID (BioGRID) [PMID 31536960]; CDC73 (IntAct/BioGRID) [PMID 21900206]; CDK4 (IntAct/BioGRID) [PMID 21900206]; CDKN1A (IntAct/BioGRID) [PMID 21900206]; CLIC4 (BioGRID) [PMID 31536960]; CLNS1A (IntAct/BioGRID) [PMID 26186194, 28514442, 33961781]; DAOA (BioGRID) [PMID 33961781]; DDAH1 (IntAct/BioGRID) [PMID 26186194, 28514442, 33961781]; DNAJB11 (IntAct/BioGRID) [PMID 21900206]; ENG (IntAct/BioGRID) [PMID 31540324]; ENO1 (BioGRID) [PMID 31536960]; EPB41L1 (IntAct/BioGRID) [PMID 26186194, 28514442, 33961781]; EPB41L2 (IntAct/BioGRID) [PMID 26186194, 28514442, 33961781]; EPB41L3 (IntAct/BioGRID) [PMID 26186194, 28514442, 33961781]; FANCL (IntAct/BioGRID) [PMID 32296183]; FKBP1B (BioGRID) [PMID 26344197]; FN1 (BioGRID) [PMID 19738201]; GADD45G (IntAct/BioGRID) [PMID 21900206]; GATD3 (BioGRID) [PMID 31536960]; GOT1 (BioGRID) [PMID 33961781]; GPATCH4 (BioGRID) [PMID 33961781]; HCFC1 (IntAct/BioGRID) [PMID 26186194, 28514442, 33961781].
DDAH2 interacts with HDHD3 (BioGRID) [PMID 31536960]; HINT1 (BioGRID) [PMID 31536960]; HINT2 (BioGRID) [PMID 31536960]; HNRNPH1 (BioGRID) [PMID 26760575]; HYI (BioGRID) [PMID 33961781]; IGFN1 (IntAct/BioGRID) [PMID 32296183]; LACTB2 (BioGRID) [PMID 31536960]; LRRK2 (IntAct) [PMID 31046837]; MAP3K20 (IntAct/BioGRID) [PMID 21900206]; MAPT (IntAct) [PMID 35063084]; MKNK1 (IntAct/BioGRID) [PMID 21900206]; MPST (BioGRID) [PMID 31536960]; NDUFAB1 (BioGRID) [PMID 31536960]; NFKBIA (BioGRID) [PMID 33961781]; NFRKB (BioGRID) [PMID 35831314]; NOXA1 (IntAct/BioGRID) [PMID 32296183]; OGT (IntAct/BioGRID) [PMID 26186194, 28514442, 33961781]; PARK7 (BioGRID) [PMID 31536960]; PDP1 (BioGRID) [PMID 31536960]; PIN1 (IntAct/BioGRID) [PMID 21900206]; PPA1 (BioGRID) [PMID 26344197]; PRKAB2 (IntAct/BioGRID) [PMID 32296183]; PRNP (IntAct/BioGRID) [PMID 29791485]; PTPA (BioGRID) [PMID 35831314]; RAB11FIP5 (BioGRID) [PMID 31536960].
DDAH2 interacts with RAP1B (IntAct/BioGRID) [PMID 21900206]; RCC1 (IntAct/BioGRID) [PMID 21900206]; RIGI (BioGRID) [PMID 32513696]; RPS6KA1 (IntAct/BioGRID) [PMID 21900206]; RPS6KA5 (IntAct/BioGRID) [PMID 21900206]; SARNP (BioGRID) [PMID 33961781]; SCGN (BioGRID) [PMID 21528130, 33961781]; SLC25A35 (IntAct/BioGRID) [PMID 28514442]; SMN1 (IntAct/BioGRID) [PMID 21900206]; SMN2 (IntAct/BioGRID) [PMID 21900206]; SOX2 (IntAct/BioGRID) [PMID 28514442, 33961781, 34732716]; STK3 (IntAct/BioGRID) [PMID 21900206]; TAF1D (IntAct/BioGRID) [PMID 21900206]; TK1 (IntAct/BioGRID) [PMID 21900206]; TNFSF11 (IntAct/BioGRID) [PMID 21900206]; TNIP2 (BioGRID) [PMID 27609421]; TRIM41 (BioGRID) [PMID 33961781]; TRIM67 (BioGRID) [PMID 36215168]; TRIP13 (IntAct/BioGRID/HPRD) [PMID 16189514, 19060904, 32296183]; TSC22D1 (IntAct/BioGRID) [PMID 21900206]; TULP2 (BioGRID) [PMID 33961781]; VAC14 (IntAct/BioGRID) [PMID 25416956, 29892012]; VCAM1 (BioGRID) [PMID 19738201].